# calcium-calmodulin-dependent-protein-kinases

Organism: Homo sapiens
Source: Harmonizome dataset Phosphosite Textmining Biological Term Annotations
Set type: biological term
Association: protein-biological term associations by occurrence of biological term in abstracts of publications describing phosphosite on protein
Measurement: association by text-mining

Genes (397):
PSEN1 HNRNPD PDGFRA NCF1 CAMK1 CSF3R RRAD JUN DLG4 MOK CALM1 MAPK12 MAP2 DAPK3 EIF4G3 BECN1 SP1 CACNA1C P2RY1 RPS6KA5 REM1 STAT3 MYL12B TRPC6 DLG1
SH2D3A BCL2 KCNJ11 EPHB1 RAB5A MAPK3 ITGB3 ATF1 CDKN1A FBXO43 RACK1 MAPKAPK3 H3-3B STX1A CRTC1 MTOR FRS2 ADD2 EIF4E CHRNA7 GIT1 ATP2B4 MET NOS1 SHC1
WEE2 CDKN1B NEFM NTRK2 RPS6KA1 SRC KCNQ2 ATF2 CDK4 GFPT1 MCM3 RCAN1 TPM1 LCK TYMS MAPK8 CEACAM1 DAPK1 MYL9 NMT1 ZAP70 GRK1 MKNK2 BAD KSR1
CAMKK1 PEA15 FADD ADD1 DDI2 CDC20 RYR2 CAMKK2 GABRG2 HRAS NUMBL DNM1L RASGRF1 PPP1R2 SIK2 TRPV5 TOP2A MYH9 TRPM4 VAMP2 ACACA PACSIN1 PRKCZ FOXO1 YWHAB
CACNG2 EWSR1 CHAT GRIA4 HDAC7 MYCL ITPR2 PPP1R12A DRD3 CRYAB DDIT3 GRIN2B IKBKB HNRNPA1 GRIA2 MEF2A HSP90AA1 MKNK1 CDK2 GRM5 SCG5 GRM1 CSF2RB RYR1 MAPKAPK5
SPTAN1 GRIN2A IQGAP1 ATP2A2 HNRNPL RCHY1 RXRA NFATC3 ITPKA MAPK6 KALRN MIP GEM PPARG PICK1 PTK2 KRAS LIPE PPP1R1B HSPB1 JUND PRKAA1 MCU PRKCA ETS1
MYLK2 SMAD2 GLO1 CLCN3 GSK3B MEF2C TRPV6 PLCB3 TRPV1 PPARGC1A ANKRD28 HSF1 STK11 ESR2 MYL2 MBP CABP1 HMGN1 CREBBP CARD11 GJB1 ELK3 ERBB2 MITF TPD52
IRS1 MARCKS GJC1 CCND1 CAMK2A FYN MAP2K6 MECP2 MED1 MAPT APP MAPKAPK2 FOXO3 ADCY3 AQP1 CD3G AXIN1 MYF6 LRP4 PHB2 RPL13A SLN DOK1 KCNMA1 CDH1
OPRM1 MDM2 CACNB1 NEUROD1 CD44 CALD1 SMAD1 TTN CTTN BCL6 KCND2 SPHK1 PRKCI CTNNB1 HSP90AB1 ACACB SRF LIFR MAP2K4 CNP PLCG1 RPS19 MUC1 CENPE SYN1
PLN HDAC4 STMN1 PPP1R9B EGFR KCNQ4 PTPRR ALOX5 TLE1 CASK ERF ARPP21 ELK1 MYLK KHDRBS1 S100A9 GRIA1 HDAC5 TH NFATC1 BRSK1 CACNA1D STAT5A MYC RELA
MST1R KCNN4 STAT4 GYS1 AKAP12 NFKBIA FOSB GRIK5 SIRPA LRRC7 CPEB1 SCN5A APC MAP3K14 PTPRA MAP2K3 CHRM4 CRTC2 GABRB1 DAPK2 MAPK14 AKT1 GRK7 MYB SYT1
PRKAA2 PHKB CACNA1B FGFR1 PKLR LCP1 EEF2K MARK2 MAP3K7 NR4A1 ABI1 SYNGAP1 NTRK3 EIF2B5 MAPK7 GJA1 CAMK4 PNCK PLA2G4A NOS3 CAMK1D ITGB2 NR3C1 WNK4 CEBPB
BCL10 RUNX1 MYOG MYO6 SYN2 STAT1 CREB1 TP53 CFTR DNM1 GSK3A CAMK2D ITGB1BP1 NR5A1 NCOR2 DPYSL2 AK7 IL6ST NEFL SH2B1 SPR PPP3CA TPH1 DCLK1 EEF2
SLC12A1 MOS KCNK18 FOS GRK2 ACLY RIMS1 PTK2B AQP2 ESR1 NUMB PLA2G6 RPS6 SDC4 H3C1 NRGN GABBR1 PDC HMGCR CEBPA PDGFRB MAPRE3 ACE MAP2K5 KIF17
PPP1R14A CAMK2G NFKBIB KCND3 SLC9A1 SOS1 FLNA PIN1 GAP43 RPS6KB1 ITGB1 RPH3A INSR TPH2 VIM CDK9 JUNB MAPK1 SLC6A3 RAB5B PDE4D GRM7 MAP2K7 EIF4EBP1 PDE5A
CDK5R1 NR1H2 TBC1D4 ATP2B2 CACNA1H ELK4 CAMK2B REM2 AGER PPP1R3A IRAK1 ASIC1 PSMC5 NOX5 ITPR1 ETS2 GRIN1 MAP2K1 ARRB1 CACNB2 CDK1 GABRB3
